Compound: SULFURIC ACID
Species: Homo sapiens
Database: DSigDB
Evidence: text mining of abstracts

Genes named with it (5):
- PMP2 (peripheral myelin protein 2): PMID 21336375, 22095771, 20480465, 21932843, 21302904
- LCN1 (lipocalin 1): PMID 22595259, 22428242, 21429690, 23248559, 24026920, 23686893
- ARSH (arylsulfatase family member H): PMID 23762287, 20165970, 22275090, 22050606, 21779561, 24555731
- SNRPB (small nuclear ribonucleoprotein polypeptides B and B1): PMID 23047120, 24531148, 20706013, 23409452, 22207236
- BBS9 (Bardet-Biedl syndrome 9): PMID 20153310, 24320234, 24645500, 24984458, 24286017, 22500441
